Pathway: gluconeogenesis
Species: Homo sapiens
Database: HumanCyc, ConsensusPathDB

Genes (25):
G6PC3, ENO1, BPGM, G6PC1, ENO3, TPI1, ALDOB, PGK2, G6PC2, PCK2, ENO2, GAPDHS, FBP1, MDH2, PCK1, PGK1, PGAM2, PC, GAPDH, ALDOC, FBP2, PGAM1, ALDOA, MDH1, GPI
